# basomedial nucleus, left

Organism: Homo sapiens
Source: Harmonizome dataset Allen Brain Atlas Adult Human Brain Tissue Gene Expression Profiles
Set type: tissue
Association: gene-tissue associations by differential expression of gene across tissues
Measurement: gene expression by microarray

High expression (685):
OCM2, LOC392145, NR2F2, CDH4, R3HDM4, RXRA, CHD3, SLC1A2, ALKAL2, FYN, DCSTAMP, ADGRG1, CASTOR1, FABP1, NKAIN3, ACVR2A, FAT4, POM121B, PCDH11X, EGF, HTR3A, TRIM8, LINC01547, PPP6R1, PCDH11Y,
OPHN1, SMARCA2, FILIP1L, LETR1, SYNPO, NCAN, LINC00260, ETNPPL, PALLD, ADGRL3, SPTBN1, AFAP1, OTUD1, CSPG5, RBM15B, RAB40B, MYCL, LONRF2, SEPTIN11, SHANK2, UTS2B, LINC02716, KCTD4, TG, FLJ45248,
PEA15, FOXK2, NAT16, NCAM2, C1QL2, NOVA2, IL33, PLIN1, DOK6, TLE1, CPSF7, DDX49, MSL1, WDR86, KHSRP, FAM107A, PPP1R3G, MAP3K5, ALDH7A1, CHERP, RPA4, FREM3, USP10, KCNG1, CDC5L,
CABLES1, TBC1D1, PVT1, FAM193B, PLIN5, LRIG1, PLCB2, TEKT5, MECOM, CTRB2, FAM149A, PTPRZ1, SNRNP27, C1QTNF7, DCDC2B, ARGLU1, KRTAP17-1, NAV1, RAPGEFL1, GLRA3, MTARC2, P2RX2, SLC25A18, MMP28, ZMYND11,
NHSL3, NNAT, NCAM1-AS1, CRACR2A, DAG1, IGF2BP3, LOC401913, RRP7A, NR2E1, NXNL2, TTLL10, TTC3, SOX9, MLC1, ZNF469, GEMIN5, PSPC1, IRX5, RANBP3L, M1AP, DEAF1, HDAC7, ADGRA3, GRIA1, NUCKS1,
SIPA1L1, TRIM15, ING5, KCNQ2, PIK3AP1, PALMD, CCAR2, NUDT3, PRSS35, CNR1, CPE, MGST1, AUTS2, SCAF1, GOLGA8EP, MLLT3, ZMYM3, MTMR12, EMX2OS, ELFN2, AHDC1, LSAMP, PCDHB5, NPSA, DNAJC5,
SIRPG, MINK1, TRIM24, SLC2A4RG, AGAP2, ZNF510, LOC145837, TRHR, S100Z, DCLK2, WWC1, CNOT12, ARB2A, LOC642852, MYB, LUC7L, B4GALT2, ZNF831, MAMLD1, ATP2B4, RASA1, ZBTB43, TMEFF2, DENND1A, GLUD2,
TJP3, DHRS3, PCDHGA12, FAM9B, PTK2, TBC1D13, DSP, ZDHHC14, F3, GARIN1B, SUSD4, SHISA7, DCAF4L2, EFNB3, PRKAG2, DRC11, FAM204A, RBM22, PTER, IDH2, STX17-AS1, TAOK2, RASGEF1A, WDR44, NSUN6,
TLCD2, LPCAT1, PLPPR2, RAB36, LSM12, CHMP1A, DMD, RNF10, APC, PRRC2B, GDI1, TMPRSS3, SLC15A2, MYO10, PRB4, PYGO2, NTSR2, SEPTIN3, ERBB4, SELENBP1, REXO1, SYN2, PRR14L, C1QL4, CYB5B,
ZNF428, PTPRN2, RHPN1, PTPRE, MARK2, PRKCG, DIAPH3, GALNT2, CACNA1H, TBC1D26, FLJ38379, HYCC1, PLPPR4, NOLC1, ARHGEF26, DOCK7, UBE2R2, GPT2, YWHAZ, TRIB1, ARID1A, TP53BP2, SPATS1, SNTA1, TRPC4,
FLRT1, LIG3, GLUD1, PDGFB, CMIP, GJA1, RNF19B, CCIN, STOM, EFNB1, IL26, PCDH17, DNAAF5, TDRG1, LINC00158, GPAM, RAB3B, FBRSL1, PKIA, IQCJ, B3GALT1, STON2, RAB40AL, TTC23L, ZNF837,
SLC7A11, CBX1, PPFIA2, SLC10A1, MRPS17, PCNX1, GABRB1, JUND, WIZ, SPPL3, PAK1IP1, SLC2A4, PTPRF, ACKR3, ZRANB3, NR2F1, ZNRF3, THRA, CPLX2, SEMA4B, FAM181A, EPHA6, VSTM2L, METTL26, CISH,
HAND2, RGS20, MRAS, TIPE3, MIR4435-2HG, TOP1P2, RPRM, FKBP1A, LRRC4B, LOC100128979, RFX3, SYNGAP1, PIK3R5, ITGA9, C1orf52, PPP1R8, KCNN3, CDH2, KIAA1549, FGFR3, PIP5K1A, MIR1915HG, SLC1A4, ADGRB1, GPR17,
TLNRD1, CARM1, FHOD1, PPP1R3C, RNPS1P1, TNR, SCN5A, GRIA2, BCL11B, GRAMD2B, PTGER3, KCNJ1, RYR3, PLAAT5, YWHAEP5, DDN, ADHFE1, SPC25, PIP4K2B, PAPLN, ALDH8A1, LGALS2, CPNE6, GRAMD1C, LZTS1,
BCL2, CRIM1, BHLHE22, AK5, DUSP9, LRPAP1, BMPR1B, IGFN1, CFL1, DSCAM, LRP6, POGLUT3, ZNF511, GNAO1, SYN1, TRAIP, PPM1F, RNF126, ANKRD33B, RHOBTB3, LCN6, LOC100129291, GABRA2, LOC649330, USP25,
CENPO, MOB3A, BAIAP2, AJAP1, ZMAT1, STUM, STOX1, PDYN, CCDC112, LOC729683, DDX10P2, EXD2, YWHAE, GJB7, NEURL1B, CALCRL, SAP130, SLC25A22, ABHD17C, C6orf118, CEACAM22P, ANHX, TSC22D1, STRN4, ATP6V1D,
VPS18, MATR3, LDB1, MAP2, PRKCA, TCF3, VTI1A, GLI2, CLMB, MATN2, AMOT, ARHGAP6, MACROD2, CYFIP2, ATP6V1H, PTPN14, NEK6, CYP7A1, TSPAN16, MCOLN3, PON2, TLR4, ZWILCH, SSBP4, FGD1,
OPRL1, TTC28, CELSR2, SDC3, GPR75, YWHAH, LIMD2, EZR, GPR179, MYPOP, ERCC2, RAD9A, RTN4RL2, C8orf48, CASZ1, GPC4, CD36, CCL17, BCL9, ENHO, MAPRE3, WDR5, CGB1, CACNA1E, IGSF10,
INTU, OSBPL11, TSPYL2, PCNX4, WWC2, CTBP1-DT, CFAP44, HES5, AMZ1, SRSF5, TRIM71, KRT13, GNG2, PABPC4, SMPD3, CD86, GMIP, LOC400553, KDM1B, SLC19A1, KCNK2, HCG18, MR1, HIGD2B, HDGFL2,
RIN1, LINC02880, TRMT6, C2CD2L, CYP2B6, TMEM43, MTA3, PIK3C2A, KDM2A, TMEM254, NOP14-AS1, ERCC6, TMEM272, ARX, MAPK8IP1, CCNY, MYLK4, AK4, GHRLOS, CADM1, CDK5R1, MLLT1, FAM171B, SPATC1L, SPON1,
ATP13A4, RPN2, PLB1, KDELR1, GRM5, ZNF71, TTC14, MAPK3, TTYH1, EIF4EBP1, PLIN4, TMEM94, H2AC20, DCX, SHANK3, ZSCAN5B, GNAZ, ANKRD11, CEBPA, GPATCH11, ADD2, HDLBP, FREM2, KIRREL2, TMEM100,
MAPRE2, MAN1B1-DT, WBP11, C1QL1, MYCBP2, SMARCD1, SORBS1, TRIM14, GALNTL6, LINC01120, RFC5, AQP4, OAS1, SLC6A1, WDTC1, PTGFR, FGD6, UBAP2L, ACACB, ST8SIA3, TTYH3, MAFK, CBX6, RTP5, MTM1,
POLR2A, SGIP1, LARP1, LRP8, NXN, HMGB1P1, LINGO2, ZNF362, EAF2, ADIRF, PUM3, GPD2, SOWAHA, PLPP3, ART5, ZNRF4, NLGN2, HEATR1, RNASEH1, TNIK, CELF3, LILRA3, ERBB2, TSPY1, MAPK1,
SEMA6B, VIM, PKP2, TMED10P1, BTNL8, ARHGAP31, OTX1, DTNA, RNF217, PRMT3, CD1B, SLC2A10, PTPRJ, DIAPH2, RFT1, ARPC5, ZNF346, ARID4A, ZNF286A, LOC100131826, AOC3, CDH3, POMZP3, FOXO1, RWDD3,
CD226, KIF18B, HSD17B6, FLJ22184, ARHGAP5, LRP11, ZFP69, LTBP4, ITPR2, SFTPB, ROBO1, LRRC10B, FLACC1, IGFBP5, ACTB, OR52E8, NLGN3, NBPF7P, CANX, PRODH, ERLIN1, FIBCD1, NLGN4X, RPL23AP53, PHLDB3,
ANKRD20A11P, PRDM16, PLTP, IDS, USF2, MAPKAP1, HACD2, TEK, CLDN14, LETM1, ARRB1, SH3BGR, GRTP1, ATXN3L, RPS6KA6, RAB34, MB, PTPRG, XKR4, RSPO3, PDE1B, CCDC6, CASK, SNX32, USP46,
CADM2, JAKMIP1, ARHGDIA, FERMT2, NOTCH2, ASCL1, RAMP1, CNN3, BCAN, MSH3, RAP1GAP, CNIH3, MAGEA5P, SMARCD3, MMD2, HMGB1, SLC4A4, VPS13A, RHBDD2, TOMM34, GUF1, ARHGAP5-AS1, DTWD1, GRAMD2A, HNRNPL,
CLDN10, TAOK3, CLINT1, WDR37, AFF3, MTMR1, APOE, TDRD9, NLGN1, ALPK1

Low expression (878):
TRMT61B, GIN1, USP48, DHX36, BFAR, MIS12, ECRG4, GSTO1, DDIT3, CRADD, RB1, HSPA8, SMPDL3A, VMA12, PIGH, ZNF383, METTL21A, TAF7, USO1, CMC1, TM9SF2, ACTR6, TRMT10A, SPART, E2F6,
NAE1, MRPL46, LOC389705, SAP18, MPPE1, GMPS, EXTL2, CCT2, COPG2, MRPS14, MRPL22, LOC100129138, GTF3C3, THAP10, GBE1, CCNDBP1, MMADHC, EIF2B2, USP45, TRMT1L, MRPL48, SF3B5, AUH, PYROXD1, CCT4,
ZNF655, IER3IP1, MANBA, MRRF, RPA3, REXO2, VDAC2, SUPT16H, TOX4, ZKSCAN7, MCEE, ABCB10, ZDHHC17, MANF, RALGAPA1, CKAP2, CHCHD1, RNF214, MRPL27, COX17, SMC2, ANAPC10, GTF2A2, NMRK1, PHYH,
SMIM12, PSMB5, SERTAD4-AS1, PRDX3, SAMM50, SFXN4, PSMB4, UQCC1, LSM8, TRAPPC2B, PPA1, RTCB, RPUSD4, PAIP2, MPP1, ALG10, FBXO48, RNF220, C17orf75, TFB1M, PELO, TRAPPC9, PPTC7, FKBP2, NDUFA9,
DUSP12, RFC4, RAB5IF, TUBD1, CCNB1, MRPL57, ZNF576, RIT2, TMEM59, UXT, SCLY, MALSU1, CUL4A, ORMDL1, LOC100272217, JKAMP, SERF1A, STN1, DCUN1D5, CGRRF1, EIF3G, TMEM260, EPRS1, RMND1, MKKS,
SEC23A, WDR45, PSMD14, MORF4L1, EIF1B, LAMTOR5, EXOSC1, MRPS18C, OGFOD2, EMCN, MFAP1, NTAQ1, DMAC1, PIGK, DEDD2, KRT10-AS1, KCTD11, RABEPK, ZNF800, TIMM9, KLHL18, SUCLG1, GHDC, ACYP2, ACAT1,
TMEM14B, ATP5MC3, RRM1, TRMU, PRDX5, MRPL39, CIAO2B, ATP5F1A, SDHAP1, RNF34, COPS4, IDH3B, AIFM1, VEGFD, FASTKD1, HSD17B8, DDX39A, LOC283683, POLR1H, B3GALT4, CTSZ, MSH6, MDP1, YME1L1, NEMF,
NDUFB2, LAMTOR4, FAM8A1, PCCA, C12orf57, NUDT6, NSUN5P2, DLD, TRAPPC13, NIF3L1, KLHDC2, RARS2, PMPCB, P2RX6, SDHD, LOC729317, YIPF3, TINF2, COX14, MRPS31, RP9, TMX2, TSEN15, ARG2, COPB1,
XBP1, TRAPPC12, SNRPE, DDX1, TCEAL6, HPF1, RBIS, NSRP1, PGAM1, ZNF143, TM9SF1, SEC11A, CFL2, PSMC1P9, CNOT10, PSMA6, LYPLA1, ING1, DUSP1, NEDD8, UQCRFS1, DNAAF2, CISD1, STK39, CIAPIN1,
TMEM184C, NPLOC4, RAD50, RBKS, DRAM2, DCTN2, INSIG2, DDX50, ST13P4, UBXN10, TMEM11, ATP1B3, SAP30, UQCRHL, OGDHL, FBXO28, PSMD7, NUDT22, FIS1, ATG2B, USP16, NOL7, EAPP, AVPI1, SNX14,
POLR2K, DENND5B, MTO1, TRAPPC8, ASL, RTN4IP1, RPS13, PRP4K, PIGT, SLC29A1, GTPBP10, RSRC1, LEPROTL1, ZFAND2A, TUBGCP5, SDF2, SLC35C1, SKIC3, MRPL33, IBTK, LSM5, NPRL2, CIAO2A, DYNLRB2, UST,
CDKN1B, MON2, MXRA7, RILP, KGD4, PCNP, MIGA1, CDC26, WTAP, PSMB6, IDH3G, UPF3B, TSPAN19, CHCHD2, TGFBI, HEXD, KLHL24, UQCRH, NDUFV2, TRPT1, HINT1, COPA, SLU7, LMBRD1, PSMD2,
MTLN, FASTKD5, ZDHHC13, GOT2, CNIH1, RAMAC, TMEM147, HDHD2, MRPS22, ING3, MRPL13, WDR83OS, APBB3, HIKESHI, LINC01003, CCT6A, HMGB2, SPECC1L, SAP30L, SUPT7L, EFHC1, CHCHD7, GDI2, CCNB1IP1, FKBP7,
RPL22L1, PVALB, PGBD4, GPKOW, LOC100289361, SLC25A4, EPB41, WASHC5, RRS1, PPM1A, ELP1, RRP15, MFSD11, DDT, TRIM7, WDR74, DPH3, TIMM23, RPL10L, UPP1, SERINC1, PSMC1, SDHAF2, KHDC1L, KHDC1,
MED20, PIN1, BOD1, THUMPD3, PRKAB2, DXO, DHRS1, HLA-J, MRPL36, MED7, PTK7, CCDC12, PLA2G4C, TCP1, HERPUD1, DYNC1I1, SHLD1, DPP3, NSUN5P1, PIGB, FAIM2, CCDC186, BTF3P11, RAD54B, ATP5F1B,
C14orf119, MRPL53, IARS1, GDPD1, IGIP, RAP1GDS1, CKLF, TOMM5, MAP2K2, CLN5, YIPF5, EIF2B5, EIF1AD, ALG5, RSL24D1, THAP6, AQP11, GLA, ATG3, VMP1, BUD31, GEMIN6, TATDN1, C8orf33, OXA1L,
SMIM13, PGK1, PRDX4, BLVRA, ZNF620, MROH8, MRPS28, NDUFA11, LIN52, PSMC6, POFUT4, VPS26A, TMEM18, CCDC82, SELENOF, METAP2, YPEL5, KIZ, GPX3, TAF9, HSBP1, LOC729164, PIP4P2, TGOLN2, RNF139,
CALD1, RAD1, RTCA, ARHGEF16, RFESD, ZNF165, GALT, NOMO1, TCEAL3, SLC35A3, GABARAPL2, PLEKHA3, THOC5, ALKBH3, GGNBP2, METTL23, TMLHE, GFER, NDUFA13, CTXN2, CYC1, UBE2D3, ATP6V0B, PSMC1P4, NTHL1,
ILF2, KLHL20, MRPS9, TIMM13, EIF3J-DT, RELL2, ZNG1E, YBEY, PSMC2, GPN3, CCSER2, CYCS, ORC4, ELP6, UQCRC1, UBIAD1, SMAD4, CARD19, PPA2, PIGY, COX8A, MAT2B, SNRPG, COX5A, NSG1,
BOLA3, RNF168, CTSL, LOC145783, EIF1, GPAT3, CHCHD2P6, CEBPZ, SLC7A14, DCPH1, IMMT, COPS3, NME1, IFTAP, RAP1A, CYB5A, CUTA, NUDT2, KRIT1, LTN1, CCDC110, LOC100128239, STK38L, TIAL1, NOP10,
ANKRD37, MKRN2, DNAJC4, CNIH4, NDUFAB1, ALG14, GPC6, RTRAF, GOLGA5, PSMB1, H3C1, ARIH2, SNX17, SLC39A13, ZNF121, SORL1, NDUFB6, ATPAF2, NXPH3, CCT6A2P, DDX23, DCBLD2, TRAPPC3, KLHDC9, DDHD2,
MARF1, MINDY3, FBXO33, KLHL7, TMEM50B, MAGED2, CWC25, FIBP, BRIX1, ZNF622, SPAG4, NTPCR, ARFGEF1, DDX46, RAD17, TFCP2, EXOC8, PPIL3, FITM2, SNHG15, LONP1, ABCF3, ABHD10, PIP5KL1, KRT10,
HSD17B7, RIPPLY2, STARD10, AGPS, OARD1, THAP3, TRAPPC4, TXNL1, SEC13, MSH2, INIP, MAEA, SIK2, UBXN1, LOC338620, AATF, GATD3, ESYT2, SCYL3, TMSB15B, FAM95C, RIOK2, VKORC1, FDPS, NOSIP,
TRMT112P6, MRS2, EEF1D, CKS2, SETX, RPL10P1, ZSCAN31, COX11, DCPS, DIS3, EOLA2-DT, SNAPIN, NDUFV1, HMBS, PRKRA, GPN2, APPBP2, ACTR10, TACO1, DDX47, TMEM237, EMC7, SLC36A4, GMPR2, DHRS11,
FAM120B, RNF170, MRPL9, RPL10, MLYCD, PRPSAP1, CCDC146, ASB1, ARFIP2, KLHDC1, EMC4, CEP126, JTB, CTBS, USP13, TDP2, SLC38A1, AIP, IVNS1ABP, SPOPL, SMDT1, ZSWIM7, SFMBT1, DCAF10, SLC33A1,
TMEM230, ACYP1, GPX4, DCTN6, CA1, MRPL58, UQCRC2, IGFBP6, COMMD3, SKIC8, PECR, CEP63, SDHB, NDUFS6, CRIPTO, SNHG11, APIP, COX15, ISCA1, TIMMDC1, NRBF2, NAXE, EIF3K, KEAP1, SNRPEP4,
NDUFS8, DTYMK, MSANTD4, COMMD2, CPEB1, NUP155, PIGW, GRHPR, MRPL10, ST8SIA1, IGBP1, NDUFAF1, SLC25A24, UQCRHP2, ZBTB8OSP1, PCBP3, LOC728485, PLEKHB2, SEC61G, CYB561D2, MRPS7, TPD52L2, SCAMP3, TRNAU1AP, TIMM17A,
SPAG9, TMEM128, MIMS1, QRSL1, DMXL1, CUL2, MLPH, YEATS4, MRPS34, TIMM22, FNTB, FAM76B, CAMTA1, TSG101, CPSF2, TUBA1A, DCUN1D2, ZSCAN29, SHD, ONECUT3, NAA80, SPHAR, SSU72, ST3GAL6, MRPS10,
CHURC1, PWARSN, DPP7, ARHGEF10L, TMEM126A, BPGM, FLT3, AKR1B1, BICRAL, SNRPD1, RUSC1-AS1, NGLY1, NDUFA7, UGP2, LSM7, C1orf174, HYPK, ARRDC1-AS1, FAM216A, LUC7L2, COQ3, BCAS2, TUFM, RABGGTB, CPNE9,
POLR2I, PRPF8, YOD1, SNRNP40, CHCHD4, COQ10B, NGDN, PPP2R3C, HOOK2, ISCA2, ZNF700, C3orf18, MKRN1, RAB37, CDH12, XRCC6, TRUB2, NDUFC1, ADRM1, MRPL54, MAP3K13, MYCBP, MYO18A, BRD8, MRPL45,
ZNF3, TFB2M, SYVN1, TFAM, MGST2, MTDH, RET, MLH1, FGF9, ARSG, SSR4, PRELID1P1, SPCS3, SLCO4A1, GCHFR, HSD17B11, SUPT4H1, WASH2P, RPS19BP1, UFSP2, CACNA2D2, CHTOP, PWP1, LSM10, NANS,
DHX30, COA1, ZNF124, NKAP, CREB1, CSE1L, CFAP299, BRD7, ALG6, ZNF550, TFE3, STAT2, INTS14, CPSF3, TRMO, RNF14, PRPS1, MAP2K6, EIF3A, ZNF823, MANBAL, UBC, MAPKAPK5-AS1, TPRKB, CRTAC1,
SERINC3, COMMD4, PARK7, MOB2, PPIEL, MRPL15, TDRD6, BTN3A3, KCTD9P6, PTS, NDUFA6, DORIP1, DENND2D, LIG1, TRIM26, WDR12, MICU2, ELL2, RBM23, RPF1, MRPS21, RETREG1, COX4I1, ITGB1BP1, UQCR10,
UBQLN1, PUDP, MAGEE2, SLC16A14, HAX1, NIPAL3, SARS1, ATP6V1G1, MRPL47, PCBP1-AS1, NUP43, FASTKD4, DOK7, EID2, LOC100287430, MRPL40, DMTF1, ZNF529, MTERF4, PRUNE2, FDX1, ELP2, COMMD8, WDFY1, FBXW11,
EEF1DP3, BLOC1S2, HSPE1, TAF12, RALY, SMIM20, ATG10, WDPCP, RERGL, ERCC4, REPIN1, TUBE1, MAP3K14, EXOSC9, ZNF507, COPS5, PLEKHH3, TMPO, SLC25A25, YJU2B, RSL24D1P11, ZNF12, DHRS7, INTS4P2, AARS1,
PGC, MRPL18, DCTPP1
